Disease: retinitis pigmentosa 71
Species: Danio rerio
Database: Alliance of Genome Resources disease annotations
Description: A retinitis pigmentosa that has material basis in mutation in the IFT172 gene on chromosome 2p23.
Identifier: DOID:0110363
Synonyms: RP71
Parent terms: is a autosomal recessive disease; is a retinitis pigmentosa
Evidence codes: IEA electronic annotation

Associated genes (1):
- ift172 (intraflagellar transport 172): implicated via orthology, IEA based on IFT172 (Hsa)
